Organism: Homo sapiens
Source: GenCC gene-disease validity submissions (part 2 of 2)

Genes, continued:
- MIA3: limited (autosomal recessive, LiferaOmics)
- MRPL42: limited (autosomal recessive, PanelApp Australia)
- MSL2: strong (autosomal dominant, Ambry Genetics); supportive (autosomal dominant, Orphanet) PMID:38815585
- MTSS2: supportive (autosomal dominant, Orphanet) PMID:36067766 PMID:39890443
- MYCBP2: supportive (autosomal dominant, Orphanet) PMID:36200388
- NAA15: supportive (autosomal dominant, Orphanet) PMID:29656860
- NARS1: definitive (autosomal recessive, G2P) PMID:32738225 PMID:32788587; strong (autosomal dominant, G2P) PMID:32738225
- NAV3: definitive (autosomal recessive, Ambry Genetics)
- NBEA: definitive (autosomal dominant, ClinGen) PMID:15071111 PMID:23100440
- NCKAP1 (NCK associated protein 1): definitive (autosomal dominant, ClinGen) PMID:17481396 PMID:33157009; supportive (autosomal dominant, Orphanet) PMID:33157009
- NCOR1: limited (autosomal dominant, Ambry Genetics)
- NEUROD1: moderate (autosomal recessive, Ambry Genetics)
- NOVA2: definitive (autosomal dominant, ClinGen) PMID:23359859 PMID:27223325; supportive (autosomal dominant, Orphanet) PMID:32197073
- NPAS4: limited (autosomal dominant, Ambry Genetics)
- NR4A2: definitive (autosomal dominant, ClinGen) PMID:20016108 PMID:30504930
- NRCAM (neuronal cell adhesion molecule): supportive (autosomal dominant, Orphanet) PMID:35108495
- NRDC: moderate (autosomal recessive, G2P) PMID:41734767
- NRXN1: definitive (autosomal dominant, ClinGen) PMID:17322880 PMID:20162629
- NRXN2: limited (autosomal dominant, ClinGen) PMID:8576240 PMID:21424692
- NTNG1: limited (autosomal dominant, ClinGen) PMID:22495309 PMID:25411505
- NUF2: limited (autosomal dominant, PanelApp Australia) PMID:33721060
- OSBPL9: limited (autosomal dominant, Ambry Genetics)
- OTUD5: supportive (autosomal dominant, Orphanet) PMID:33131077
- OTUD7A: limited (autosomal recessive, ClinGen) PMID:31997314 PMID:33381903
- PAK3 (p21 (RAC1) activated kinase 3): supportive (autosomal dominant, Orphanet) PMID:18523455
- PALS1 (protein associated with LIN7 1, MAGUK p55 family member): supportive (autosomal dominant, Orphanet) PMID:33073849
- PCDHGA5: limited (autosomal dominant, Ambry Genetics)
- PGM2L1 (phosphoglucomutase 2 like 1): supportive (autosomal dominant, Orphanet) PMID:33979636
- PHF12: definitive (autosomal dominant, ClinGen) PMID:11390640 PMID:27479843
- PHF21A: definitive (autosomal dominant, ClinGen) PMID:12032298 PMID:22770980
- PHF5A: moderate (autosomal dominant, G2P) PMID:33811463 PMID:37422718
- PIGA: definitive (x-linked, ClinGen) PMID:22305531 PMID:24259184
- PIGO: definitive (autosomal recessive, ClinGen) PMID:22683086 PMID:24417746
- PIP5K1C: moderate (autosomal dominant, Ambry Genetics); strong (autosomal dominant, PanelApp Australia) PMID:17701898 PMID:37451268
- PIR: limited (x-linked, Ambry Genetics)
- PLXNA1: limited (autosomal dominant, G2P) PMID:28464511 PMID:34054129; supportive (autosomal dominant, Orphanet) PMID:34054129
- PLXNA2: limited (autosomal recessive, Ambry Genetics); limited (autosomal dominant, Ambry Genetics); moderate (autosomal recessive, PanelApp Australia) PMID:34327814
- POFUT1: limited (autosomal recessive, Ambry Genetics)
- POU3F3: definitive (autosomal dominant, ClinGen) PMID:2739723 PMID:11859196
- PPFIA3: strong (autosomal dominant, Ambry Genetics)
- PPP1R12B: limited (autosomal recessive, LiferaOmics) PMID:37644014
- PPP2CA: definitive (autosomal dominant, ClinGen) PMID:23860660 PMID:30595372
- PPP2R1A: definitive (autosomal dominant, ClinGen) PMID:26168268 PMID:33106617; strong (autosomal dominant, PanelApp Australia) PMID:26168268 PMID:33106617
- PPP2R5C (protein phosphatase 2 regulatory subunit B'gamma): moderate (autosomal dominant, G2P) PMID:39978342; definitive (autosomal dominant, ClinGen) PMID:23860660 PMID:25972378
- PPP2R5D (protein phosphatase 2 regulatory subunit B'delta): definitive (autosomal dominant, ClinGen) PMID:21482799 PMID:25533962
- PRICKLE2: limited (autosomal dominant, ClinGen) PMID:21276947 PMID:29390993
- PRKD1 (protein kinase D1): limited (autosomal dominant, Ambry Genetics)
- PRMT9: moderate (autosomal recessive, G2P) PMID:21937992 PMID:41260215
- PRPF8: supportive (autosomal dominant, Orphanet) PMID:35543142
- PSMC3: strong (autosomal dominant, Ambry Genetics)
- PSMD11: strong (autosomal dominant, Ambry Genetics)
- PTPN23: supportive (autosomal dominant, Orphanet) PMID:31395947
- PTRHD1: limited (autosomal recessive, Ambry Genetics)
- PURA: definitive (autosomal dominant, ClinGen) PMID:12972605 PMID:16511857
- RAB1A: moderate (autosomal dominant, G2P) PMID:37924809 PMID:38091987
- RAB35: limited (autosomal recessive, Ambry Genetics)
- RABGAP1: moderate (autosomal recessive, G2P) PMID:36083289
- RAC3: supportive (autosomal dominant, Orphanet) PMID:30293988
- RALA: strong (autosomal dominant, Ambry Genetics); definitive (autosomal dominant, ClinGen) PMID:30500825 PMID:30761613; supportive (autosomal dominant, Orphanet) PMID:30500825
- RALGAPA1: limited (autosomal dominant, Ambry Genetics)
- RALGAPB: limited (autosomal dominant, Ambry Genetics)
- RALGDS: limited (autosomal recessive, Ambry Genetics)
- RARS2 (arginyl-tRNA synthetase 2, mitochondrial): limited (autosomal dominant, Ambry Genetics)
- RBL2 (RB transcriptional corepressor like 2): limited (autosomal recessive, Ambry Genetics)
- REPS2: moderate (x-linked, PanelApp Australia)
- RFX3: limited (autosomal dominant, Ambry Genetics); definitive (autosomal dominant, ClinGen) PMID:15121860 PMID:25844147; definitive (autosomal dominant, G2P) PMID:21792059 PMID:25844147
- RFX4: moderate (autosomal dominant, G2P) PMID:25961944 PMID:33658631
- RFX7: definitive (autosomal dominant, ClinGen) PMID:25363760 PMID:33658631
- RHEB (Ras homolog, mTORC1 binding): limited (autosomal dominant, Ambry Genetics)
- RHOBTB2: definitive (autosomal recessive, ClinGen) PMID:33456446 PMID:37165955; definitive (autosomal dominant, ClinGen) PMID:26740508 PMID:29276004; strong (autosomal recessive, PanelApp Australia) PMID:29276004 PMID:29768694; definitive (autosomal recessive, LiferaOmics) PMID:33456446 PMID:37165955
- RING1: limited (autosomal dominant, Ambry Genetics); limited (unknown, Illumina) PMID:11060235 PMID:25725044
- RNF2: supportive (autosomal dominant, Orphanet) PMID:33864376
- RNU2-2: strong (autosomal dominant, G2P) PMID:40210679 PMID:40442284
- RNU4-2: strong (autosomal recessive, G2P) PMID:41951737 PMID:42151417
- RORA: supportive (autosomal dominant, Orphanet) PMID:29656859
- RORB: moderate (autosomal dominant, Ambry Genetics); definitive (autosomal dominant, ClinGen) PMID:27352968 PMID:32162308
- RPH3A: moderate (autosomal dominant, Ambry Genetics)
- RPS6KC1: moderate (autosomal recessive, G2P) PMID:41130203
- RREB1 (ras responsive element binding protein 1): limited (autosomal dominant, Ambry Genetics)
- RSRC1: definitive (autosomal recessive, ClinGen) PMID:15798186 PMID:28640246
- RSRC2: limited (autosomal dominant, Ambry Genetics)
- RYBP: moderate (autosomal dominant, G2P) PMID:39891528
- SART3: moderate (autosomal recessive, G2P) PMID:37296101
- SATB1: definitive (autosomal dominant, Ambry Genetics); definitive (autosomal dominant, ClinGen) PMID:33513338 PMID:34615535; strong (autosomal dominant, PanelApp Australia) PMID:33057194 PMID:33513338
- SCAF4: moderate (autosomal dominant, Ambry Genetics); definitive (autosomal dominant, ClinGen) PMID:32730804 PMID:36333968; strong (autosomal dominant, Franklin by Genoox) PMID:32730804; supportive (autosomal dominant, Orphanet) PMID:32730804
- SCAMP5: limited (autosomal dominant, Ambry Genetics); moderate (autosomal dominant, Illumina) PMID:11050114 PMID:29562188
- SCHIP1: limited (autosomal recessive, Ambry Genetics)
- SCN2A: definitive (autosomal dominant, ClinGen) PMID:15028761 PMID:19786696; definitive (autosomal dominant, Illumina) PMID:11166117 PMID:19783390; strong (autosomal dominant, PanelApp Australia) PMID:15028761 PMID:19786696
- SCN8A: definitive (autosomal dominant, ClinGen) PMID:9828131 PMID:22365152; strong (autosomal dominant, PanelApp Australia) PMID:16236810 PMID:27098556
- SEMA3E: limited (autosomal dominant, Ambry Genetics)
- SEMA6D: limited (autosomal dominant, Ambry Genetics)
- SETBP1: definitive (autosomal dominant, ClinGen) PMID:23020937 PMID:25217958
- SETD1A: supportive (autosomal dominant, Orphanet) PMID:32346159
- SETD1B: definitive (autosomal dominant, ClinGen) PMID:31685013 PMID:32546566
- SETD5: supportive (autosomal dominant, Orphanet) PMID:28881385 PMID:39603091
- SF3B1: strong (autosomal dominant, PanelApp Australia)
- SGMS1: moderate (autosomal recessive, PanelApp Australia)
- SHANK1: definitive (autosomal dominant, ClinGen) PMID:11498055 PMID:18272690
- SHANK2: definitive (autosomal dominant, ClinGen) PMID:19344873 PMID:20473310
- SHMT2: moderate (autosomal recessive, Ambry Genetics)
- SHROOM4: limited (x-linked, Ambry Genetics)
- SIAH1: moderate (autosomal dominant, Ambry Genetics); supportive (autosomal dominant, Orphanet) PMID:32430360
- SIM1: strong (autosomal dominant, Ambry Genetics)
- SLC12A9 (solute carrier family 12 member 9): limited (autosomal recessive, Ambry Genetics); moderate (autosomal recessive, G2P) PMID:38334070
- SLC1A4: limited (autosomal dominant, Ambry Genetics)
- SLC38A12: limited (autosomal dominant, Ambry Genetics)
- SLC4A10: strong (autosomal recessive, ClinGen) PMID:18165320 PMID:37459438
- SLC7A5: limited (autosomal recessive, Ambry Genetics); moderate (autosomal recessive, ClinGen) PMID:27912058 PMID:36996814
- SLCO1C1: limited (autosomal recessive, Ambry Genetics)
- SLIT2: limited (autosomal recessive, LiferaOmics) PMID:15130495
- SLITRK3: limited (autosomal recessive, Ambry Genetics)
- SLK: moderate (autosomal recessive, LiferaOmics) PMID:28940097 PMID:40347834
- SMARCA5: strong (autosomal dominant, Ambry Genetics); moderate (autosomal dominant, ClinGen) PMID:22729083 PMID:33980485
- SMARCB1: limited (autosomal dominant, Ambry Genetics)
- SMURF2: moderate (autosomal recessive, LiferaOmics) PMID:28097321
- SNF8: limited (autosomal recessive, Ambry Genetics)
- SNRPA: limited (autosomal recessive, Ambry Genetics)
- SNX27: strong (autosomal recessive, LiferaOmics) PMID:23524343 PMID:25894286
- SORCS3: limited (autosomal dominant, Ambry Genetics)
- SOX6: definitive (autosomal dominant, ClinGen) PMID:32442410
- SP9: moderate (autosomal dominant, G2P) PMID:38288683
- SPOUT1: limited (autosomal recessive, Ambry Genetics)
- SPTBN1: supportive (autosomal dominant, Orphanet) PMID:34211179
- SRCAP: supportive (autosomal dominant, Orphanet) PMID:33909990
- SRPRA: limited (autosomal dominant, Ambry Genetics)
- SS18L1: limited (autosomal recessive, LiferaOmics)
- ST3GAL3: definitive (autosomal recessive, ClinGen) PMID:21907012 PMID:23252400
- STAG1: definitive (autosomal dominant, ClinGen) PMID:22415365 PMID:28119487
- STX1A: moderate (autosomal dominant, G2P) PMID:36564538
- SUN1: limited (autosomal recessive, LiferaOmics) PMID:19874786 PMID:31170314
- SUPT16H: moderate (autosomal dominant, Ambry Genetics)
- SYNCRIP: supportive (autosomal dominant, Orphanet) PMID:34157790
- SYNGAP1: definitive (autosomal dominant, ClinGen) PMID:24945774 PMID:26989088
- TAF1C: limited (autosomal recessive, Ambry Genetics)
- TAF4: supportive (autosomal dominant, Orphanet) PMID:35904126
- TAOK1: moderate (autosomal dominant, Ambry Genetics)
- TBL1XR1: definitive (autosomal dominant, ClinGen) PMID:25102098 PMID:26769062
- TBR1: definitive (autosomal dominant, ClinGen) PMID:10749215 PMID:24309898; supportive (autosomal dominant, Orphanet) PMID:29288087 PMID:30268909
- TCF7L2: definitive (autosomal dominant, ClinGen) PMID:25363768 PMID:25533962; supportive (autosomal dominant, Orphanet) PMID:34003604
- TFE3: moderate (autosomal dominant, Ambry Genetics)
- TIAM1: supportive (autosomal dominant, Orphanet) PMID:35240055
- TLK2: definitive (autosomal dominant, ClinGen) PMID:25363768 PMID:29861108
- TMEM147: moderate (autosomal recessive, Ambry Genetics)
- TMEM222: supportive (autosomal dominant, Orphanet) PMID:33824500
- TMEM63B: strong (autosomal dominant, Ambry Genetics)
- TMPRSS9: limited (autosomal recessive, Ambry Genetics)
- TNRC6B: definitive (autosomal dominant, ClinGen) PMID:25363768 PMID:29463886
- TP53TG5: limited (autosomal recessive, Ambry Genetics)
- TRA2B: moderate (autosomal dominant, Ambry Genetics)
- TRAPPC6A (trafficking protein particle complex subunit 6A): limited (autosomal recessive, Ambry Genetics)
- TRERF1: limited (autosomal recessive, Ambry Genetics)
- TRIM23: limited (autosomal dominant, Ambry Genetics)
- TRIP12: definitive (autosomal dominant, ClinGen) PMID:25418537 PMID:27848077
- TRMT1: definitive (autosomal recessive, ClinGen) PMID:21937992 PMID:26308914
- TTL: moderate (autosomal recessive, PanelApp Australia)
- TUBA3E: limited (autosomal recessive, Ambry Genetics)
- TUBAL3: limited (autosomal recessive, Ambry Genetics)
- UBR5: strong (autosomal dominant, ClinGen) PMID:21118991 PMID:39721588
- UBR7: supportive (autosomal dominant, Orphanet) PMID:33340455
- UNC13A: moderate (autosomal dominant, G2P) PMID:28192369 PMID:41125872; moderate (autosomal recessive, G2P) PMID:27648472 PMID:36447687
- UNC79: strong (autosomal dominant, Ambry Genetics)
- UNK: limited (autosomal recessive, LiferaOmics)
- UPF1 (UPF1 RNA helicase and ATPase): supportive (autosomal dominant, Orphanet) PMID:39571789
- USP14: moderate (autosomal recessive, G2P) PMID:35066879 PMID:38469793
- USP2: limited (autosomal recessive, Ambry Genetics)
- USP8: limited (autosomal dominant, Ambry Genetics)
- VCP: definitive (autosomal dominant, Ambry Genetics)
- WAPL: limited (autosomal dominant, Ambry Genetics)
- WARS1: supportive (autosomal dominant, Orphanet) PMID:35815345
- WASF1: supportive (autosomal dominant, Orphanet) PMID:29961568
- WDFY3: moderate (autosomal dominant, Ambry Genetics)
- WDFY4: limited (autosomal recessive, Ambry Genetics)
- WDR47: strong (autosomal recessive, PanelApp Australia) PMID:35474353 PMID:39609633
- WDR91: strong (autosomal recessive, PanelApp Australia) PMID:28860274 PMID:28969387; limited (autosomal recessive, LiferaOmics) PMID:28860274 PMID:32732226
- WSB2: limited (autosomal recessive, Ambry Genetics)
- XPO1: supportive (autosomal dominant, Orphanet) PMID:40819229
- YWHAE (tyrosine 3-monooxygenase/tryptophan 5-monooxygenase activation protein epsilon): limited (autosomal dominant, Ambry Genetics)
- YWHAZ: moderate (autosomal dominant, Ambry Genetics); moderate (autosomal dominant, Illumina) PMID:22124272 PMID:23999528; moderate (autosomal dominant, ClinGen) PMID:22124272 PMID:23999528
- YY1 (YY1 transcription factor): definitive (autosomal dominant, ClinGen) PMID:28575647 PMID:32627382
- ZBTB18: definitive (autosomal dominant, ClinGen) PMID:23020937 PMID:24193349
- ZBTB47: limited (autosomal dominant, Ambry Genetics)
- ZBTB7A: strong (autosomal dominant, Ambry Genetics)
- ZFHX3: definitive (autosomal dominant, Ambry Genetics)
- ZFHX4: moderate (autosomal dominant, Ambry Genetics)
- ZFTRAF1: limited (autosomal recessive, Ambry Genetics)
- ZMIZ1: definitive (autosomal dominant, ClinGen) PMID:30639322 PMID:31833199
- ZMYM2: supportive (autosomal dominant, Orphanet) PMID:32891193
- ZNF142: supportive (autosomal dominant, Orphanet) PMID:35616059 PMID:35618198
- ZNF292: definitive (autosomal dominant, Ambry Genetics); definitive (autosomal dominant, ClinGen) PMID:22495311 PMID:23033978; supportive (autosomal dominant, Orphanet) PMID:31723249
- ZNF407: limited (autosomal recessive, Ambry Genetics)
- ZNF526 (zinc finger protein 526): supportive (autosomal dominant, Orphanet) PMID:33397746
- ZNF589: limited (autosomal recessive, Ambry Genetics)
- ZNF699: supportive (autosomal dominant, Orphanet) PMID:33875846
- ZNF804A: limited (autosomal dominant, Ambry Genetics)
- ZNRF3: moderate (autosomal dominant, G2P) PMID:39168120; strong (autosomal dominant, PanelApp Australia) PMID:39168120

Shown not to apply (16):
- CLASP1 (cytoplasmic linker associated protein 1): no known disease relationship (autosomal dominant, Illumina) PMID:25363768 PMID:25961944
- CNTN4 (contactin 4): disputed evidence (autosomal dominant, ClinGen) PMID:21308999 PMID:21658581
- CNTN6 (contactin 6): disputed evidence (autosomal dominant, ClinGen)
- CNTNAP2 : disputed evidence (autosomal dominant, ClinGen) PMID:30763456 PMID:31452935
- CNTNAP5 (contactin associated protein family member 5): disputed evidence (autosomal dominant, ClinGen)
- DPP6 (dipeptidyl peptidase like 6): disputed evidence (autosomal dominant, ClinGen) PMID:23832105 PMID:27651234
- EN2 (engrailed homeobox 2): disputed evidence (autosomal dominant, ClinGen) PMID:16935268 PMID:22829897
- EPHA4 : disputed evidence (autosomal dominant, Illumina) PMID:19344873 PMID:26537360
- GRM7 (glutamate metabotropic receptor 7): disputed evidence (autosomal dominant, ClinGen) PMID:21358714 PMID:25363768
- KATNAL2 (katanin catalytic subunit A1 like 2): disputed evidence (autosomal dominant, ClinGen) PMID:22495306 PMID:25363760; disputed evidence (autosomal dominant, PanelApp Australia) PMID:21572417 PMID:22495306
- KIRREL3 (kirre like nephrin family adhesion molecule 3): disputed evidence (autosomal dominant, ClinGen) PMID:19012874 PMID:21241806; disputed evidence (autosomal dominant, PanelApp Australia) PMID:19012874
- LAMC3 (laminin subunit gamma 3): disputed evidence (autosomal dominant, ClinGen) PMID:21572417 PMID:22961762
- LMBRD2 : no known disease relationship (autosomal dominant, Illumina)
- MET (MET proto-oncogene, receptor tyrosine kinase): disputed evidence (autosomal dominant, ClinGen) PMID:17053076 PMID:17696172
- RELN (reelin): disputed evidence (autosomal dominant, ClinGen) PMID:10612399 PMID:11786309
- SPEN (spen family transcriptional repressor): no known disease relationship (autosomal dominant, Illumina)

Disease: complex neurodevelopmental disorder
Identifier: MONDO:0100038
